GO term: L-alanine biosynthetic process
Species: Homo sapiens
Database: Gene Ontology annotations
Description: The chemical reactions and pathways resulting in the formation of L-alanine, the L-enantiomer of 2-aminopropanoic acid, i.e. (2S)-2-aminopropanoic acid.
Identifier: GO:0042852
Synonyms: L-alanine anabolism; L-alanine biosynthesis; L-alanine formation; L-alanine synthesis
Parent terms: is a alanine biosynthetic process; is a pyruvate family amino acid biosynthetic process
Aspect: biological process
Evidence codes: IEA electronic annotation

Genes annotated directly (1):
- GPT2 (glutamic--pyruvic transaminase 2): involved in, IEA
